Transcription factor: MLXIPL (MLX interacting protein like)
Species: Homo sapiens
Database: ChEA3, ARCHS4 co-expression library
Content: the 300 genes whose expression follows the factor's most closely across public RNA-seq samples

Co-expressed genes (300):
SERPINF2, PROC, AGXT, FTCD, ITIH3, ASGR1, MAT1A, MST1, ITIH1, ITIH4, HGFAC, MST1P2, APOH, F2, SERPIND1, HPN, C3P1, F12, F7, PAH, SLC22A7, A1BG, GCGR, C8G, C8A,
ADH6, F11, GJB1, ABCG8, SERPINA11, HNF4A, C2, PLG, CYP2D6, C8B, G6PC1, HPX, CYP4F2, ABCG5, ORM2, CYP8B1, SERPINC1, HYAL1, SLC38A3, BHMT2, CYP4A11, DPYS, TMPRSS6, CFHR1, HRG,
SERPINA10, ASGR2, ALB, F9, INHBC, PRODH2, SLC25A47, HAO1, ACSM2B, ITIH2, ABCC6, CPB2, HPD, CYP2E1, SLC28A1, TFR2, CYP2A6, APOC4-APOC2, C3, AFM, CYP4A22, C5, A1CF, FMO3, PON1,
CPN2, MASP2, CFHR2, CYP2C9, PCK1, ANG, ECHDC2, GPT, FGA, FETUB, NR1I2, EPHX1, CREB3L3, SERPINA4, ADH4, KNG1, ACSM2A, HSD17B6, ACSM5, SLC2A2, BAAT, CFHR3, PIPOX, UROC1, SERPINA1,
VTN, SEMA4G, COL27A1, SLC17A2, GCKR, ASPG, AOX1, APOA5, CYP2C8, APOC1, ALDH4A1, C9, AKR1C4, CFI, SLC13A5, MTND4P20, RBP4, KHK, CYP2B6, ADH1B, F13B, C6, SULT2A1, TMEM176A, PGLYRP2,
C4A, PROZ, HAO2, TF, APOC4, EHHADH, F5, ARG1, HP, APCS, BHMT, TAT, ADH1A, AZGP1P1, GLYAT, GYS2, ALDH2, MBL2, TDO2, UPB1, SARDH, APOF, FGL1, AHSG, CYP2C18,
C4BPA, CHRD, SLC38A4, SLC22A1, KLKB1, ANGPTL3, RAB17, GLYCTK, ALDH1L1, FMO5, APOC3, PCK2, SLCO1B1, SLC27A5, HAAO, NPC1L1, CES1, PON3, TMEM176B, SERPINA7, HSD17B13, CYP4F12, ALDH8A1, TMT1A, KLB,
AGT, RGN, ACADSB, IGFALS, ADH1C, OTC, APOB, GC, MTARC2, C4B, CYP4F3, HABP2, LRG1, SLC39A5, GLYATL1, SERPINA5, EXOC3L4, DMGDH, ACOT12, REEP6, SEC16B, ENTPD5, SAA4, PBLD, SELENOP,
DIO1, PRAP1, ORM1, RDH16, HLF, SDS, HPR, SLC10A1, CFB, PC, SHMT1, FABP1, F10, C1RL, FGFR4, ANGPTL8, PLGLB2, ACACB, MST1L, FGG, CP, OR10J6P, A2M, BDH1, RNASE4,
CHDH, ASL, DAO, EPHX2, CPN1, PPP1R1A, CFHR5, HAMP, SLC22A10, CFHR4, PFKFB1, AGXT2, MOGAT2, TMEM37, GPD1, RNF128, RARRES2, HMGCS2, ALDOB, CYP1A2, ABCB11, ABCB4, AMBP, LBP, CYP3A5,
MAN1A1, ASPDH, CFH, AQP7, ARHGEF10L, OAF, SERPING1, RBP5, TTPA, GHR, TNS2, DUSP9, MAOB, SLC17A4, AGFG2, SMLR1, RETSAT, SGK2, ABCC8, TM4SF5, FOXA3, MTTP, OGDHL, GSTA1, CYP3A4,
GOLT1A, TTC36, LECT2, SLC39A14, SLC17A9, AADAC, INHBE, PCSK6, C1S, SYT7, APOM, H6PD, POR, ECHDC3, CIDEB, SERPINA6, GLTPD2, TTC38, SLC27A2, TMEM82, HSD11B1, CEBPA, CYP2A7, PLIN5, C4B_2
